PSMD12
Homo sapiens, miEAA, miRTarBase mature

microRNAs (6):
- hsa-miR-142-3p
- hsa-miR-3117-5p
- hsa-miR-16-5p
- hsa-miR-6499-3p
- hsa-miR-132-3p
- hsa-miR-4537
